leukopenia
Xenopus tropicalis, Alliance of Genome Resources disease annotations

A leukocyte disorder that is characterized by a decrease in the number of white blood cells (leukocytes) found in the blood, which places individuals at increased risk of infection.

Identifier: DOID:615
Synonyms: leucopenia; leukocytopenia; leukocytopenias; leukopenias
Parent terms: is a leukocyte disease
Child terms with annotated genes: reticular dysgenesis (1); agranulocytosis (69); lymphopenia (24)
Evidence codes: IEA electronic annotation

Associated genes (18):
- MGC69353 (cytochrome p450 related MGC69353): implicated via orthology, IEA based on CYP2C8 (Hsa)
- LOC100487846 (cytochrome P450 3A8): implicated via orthology, IEA based on CYP3A5 (Hsa)
- plat (plasminogen activator, tissue): marker via orthology, IEA based on PLAT (Hsa)
- gstm1 (glutathione S-transferase mu 1): implicated via orthology, IEA based on GSTM1 (Hsa)
- LOC101730710 (glutathione S-transferase P 1): implicated via orthology, IEA based on GSTP1 (Hsa)
- LOC100490385 (glutathione S-transferase P 1): implicated via orthology, IEA based on GSTP1 (Hsa)
- cyp3a5 (cytochrome P450 family 3 subfamily A member 5): implicated via orthology, IEA based on CYP3A5 (Hsa)
- csf3 (colony stimulating factor 3): implicated via orthology, IEA based on CSF3 (Hsa)
- tpmt (thiopurine S-methyltransferase): implicated via orthology, IEA based on TPMT (Hsa)
- nudt15 (nudix hydrolase 15): implicated via orthology, IEA based on Nudt15 (Mmu)
- il1b (interleukin 1 beta): implicated via orthology, IEA based on IL1B (Hsa)
- cyp3a4.2 (cytochrome P450 family 3 subfamily A member 4, gene 2): implicated via orthology, IEA based on CYP3A5 (Hsa)
- cxcr4 (C-X-C motif chemokine receptor 4): implicated via orthology, IEA based on CXCR4 (Hsa)
- gstt1 (glutathione S-transferase theta 1): implicated via orthology, IEA based on GSTT1 (Hsa)
- XB22062350 (provisional ortholog of N-acetyltransferase 2): implicated via orthology, IEA based on NAT2 (Hsa)
- LOC100487054 (cytochrome P450 3A29): implicated via orthology, IEA based on CYP3A5 (Hsa)
- cyp3a4 (cytochrome P450 family 3 subfamily A member 4, gene 1): implicated via orthology, IEA based on CYP3A5 (Hsa)
- LOC105946938 (interleukin-1 beta-like): implicated via orthology, IEA based on IL1B (Hsa)

Further genes annotated to more specific terms (70):
- abcc2 (ATP binding cassette subfamily C member 2)
- ace (angiotensin I converting enzyme)
- ak2 (adenylate kinase 2)
- ap3b1 (adaptor related protein complex 3 subunit beta 1)
- apcs.2 (amyloid P component, serum, gene 2)
- apcs.3 (amyloid P component, serum gene 1)
- c5 (complement C5)
- c5ar1 (complement C5a receptor 1)
- ccl27 (C-C motif chemokine ligand 27)
- ccl28 (C-C motif chemokine ligand 28)
- clpb (ClpB family mitochondrial disaggregase)
- copz1 (COPI coat complex subunit zeta 1)
- crp.1 (C-reactive protein, pentraxin-related, gene 1)
- crp.2 (C-reactive protein, pentraxin-related, gene 2)
- csf1r (colony stimulating factor 1 receptor)
- csf3r (colony stimulating factor 3 receptor)
- cxcr2 (C-X-C motif chemokine receptor 2)
- dbf4 (DBF4 zinc finger)
- dbf4b (DBF4 zinc finger B)
- dpyd (dihydropyrimidine dehydrogenase)
- ednrb (endothelin receptor type B)
- ercc1 (excision repair cross-complementation group 1)
- ercc2 (excision repair cross-complementation group 2)
- ercc6 (excision repair cross-complementation group 6)
- fcgr1 (Fc receptor, IgG, high affinity I)
- fcrla (high affinity immunoglobulin gamma Fc receptor I)
- fcrlb (Fc receptor like B)
- foxp3 (forkhead box P3)
- g6pc3 (glucose 6 phosphatase, catalytic 3)
- gata1 (GATA binding protein 1)
- gfi1 (growth factor independent 1 transcription repressor)
- hax1 (HCLS1 associated protein X-1)
- hyou1 (hypoxia up-regulated 1)
- itpa (inosine triphosphatase)
- jagn1 (jagunal homolog 1)
- LOC100494132 (Fc receptor-like protein 6)
- LOC100494460 (Fc receptor-like protein 2)
- LOC116406461 (UDP-glucuronosyltransferase 1-1-like)
- LOC116406858 (high affinity immunoglobulin gamma Fc receptor I-like)
- LOC116406860 (Fc receptor-like protein 3)
- magt1 (magnesium transporter 1)
- mbl2 (mannose binding lectin 2)
- mdm2 (MDM2 proto-oncogene)
- mhc2-dab (major histocompatibility complex, class II, DA beta)
- mki67 (marker of proliferation Ki-67)
- nqo1 (NAD(P)H dehydrogenase, quinone 1)
- pold1 (polymerase (DNA directed), delta 1, catalytic subunit)
- prtn3 (proteinase 3)
- ptafr (platelet activating factor receptor)
- sec61a1 (Sec61 translocon alpha 1 subunit)
- slco1b3 (solute carrier organic anion transporter family member 1B3)
- sod2 (superoxide dismutase 2)
- srp54 (signal recognition particle 54kDa)
- srp68 (signal recognition particle 68kDa)
- stat2 (signal transducer and activator of transcription 2)
- stat3 (signal transducer and activator of transcription 3 gene 1)
- stat3.2 (signal transducer and activator of transcription 3, gene 2)
- tert (telomerase reverse transcriptase)
- themis (thymocyte selection associated)
- tnf (tumor necrosis factor)
- tp53 (tumor protein p53)
- ugt1a1 (UDP glucuronosyltransferase 1 family, polypeptide A1)
- usb1 (U6 snRNA biogenesis phosphodiesterase 1)
- vav1 (vav guanine nucleotide exchange factor 1)
- vps45 (vacuolar protein sorting 45 homolog)
- was (WASP actin nucleation promoting factor)
- washc4 (WASH complex subunit 4)
- wdr1 (WD repeat domain 1)
- wipf1 (WAS/WASL interacting protein family member 1)
- XB5960289 (provisional ortholog of Fc receptor like 4)
